# D-bifunctional protein deficiency

Organism: Xenopus tropicalis
Source: Alliance of Genome Resources disease annotations
Evidence codes: IEA electronic annotation

A peroxisomal disease characterized by, in severe cases, infantile-onset of hypotonia, seizures, and abnormal facial features with most dying before age 2 years that has material basis in homozygous or compound heterozygous mutation in the HSD17B4 gene on chromosome 5q2.

Associated genes (1):
- hsd17b4 (hydroxysteroid (17-beta) dehydrogenase 4): implicated via orthology, IEA based on HSD17B4 (Hsa); IEA based on HSD17B4 (Hsa), Hsd17b4 (Mmu)

Identifier: DOID:0090031
Synonyms: 17-BETA-HYDROXYSTEROID DEHYDROGENASE IV DEFICIENCY; DBP deficiency; PBFE DEFICIENCY; peroxisomal bifunctional enzyme deficiency
Parent terms: is a 17-beta hydroxysteroid dehydrogenase 3 deficiency; is a peroxisomal disease
